Regulator: Mapk12 (mitogen-activated protein kinase 12)
Species: Mus musculus
Database: RegNetwork

Targets (9):
- Il12a (interleukin 12a)
- Il1a (interleukin 1 alpha)
- Tnf (tumor necrosis factor)
- Il6 (interleukin 6)
- Il12b (interleukin 12b)
- Nos2 (nitric oxide synthase 2, inducible)
- Il23a (interleukin 23, alpha subunit p19)
- Il18 (interleukin 18)
- Il1b (interleukin 1 beta)
